Organism: Homo sapiens
Source: Harmonizome dataset GO Biological Process Annotations 2025
Set type: biological process
Association: gene-biological process associations from curated gene annotations
Measurement: association by literature curation

Genes (19):
- BIRC5 (baculoviral IAP repeat containing 5)
- CENPE (centromere protein E)
- CENPF (centromere protein F)
- CENPQ (centromere protein Q)
- GMNN (geminin DNA replication inhibitor)
- INCENP (inner centromere protein)
- KASH5 (KASH domain containing 5)
- KIF22 (kinesin family member 22)
- KIF2B (kinesin family member 2B)
- KIF2C (kinesin family member 2C)
- MAP1S (microtubule associated protein 1S)
- NDC80 (NDC80 kinetochore complex component)
- NDE1 (nudE neurodevelopment protein 1)
- NDEL1 (nudE neurodevelopment protein 1 like 1)
- SACK1D (scaffolding CK1 anchoring protein D)
- SKA1 (spindle and kinetochore associated complex subunit 1)
- SKA3 (spindle and kinetochore associated complex subunit 3)
- SPICE1 (spindle and centriole associated protein 1)
- TRAPPC12 (trafficking protein particle complex subunit 12)

Gene set: establishment of chromosome localization
The directed movement of a chromosome to a specific location. (Gene Ontology, GO_0051303)
Link: http://amigo.geneontology.org/amigo/term/GO:0051303
